# S33 mutants of beta-catenin aren't phosphorylated

Organism: Homo sapiens
Source: Harmonizome dataset Reactome Pathways 2014
Set type: pathway

Genes (82):
CSNK1A1, UBC, CTNNB1, PSMB6, PSMB8, PSMB9, PSMB3, PSMB4, PSMA8, CTBP1, TLE4, APC, PSMB1, PSMB10, PSMA1, BTRC, TCF7L1, PPP2R5B, RPS27A, PSMD7, PPP2CA, PSMF1, TLE2, PPP2R5E, FRAT2,
PPP2R1A, PSME1, AXIN1, PSMD13, PSMA2, PSMD4, PSMB11, PSMD6, PSMC5, PSMA4, PSMD12, PSMB7, PSME3, UBB, TCF7, PSMD9, UBA52, CTBP2, CUL1, AXIN2, PSMD3, RBX1, PSMC6, LEF1, PPP2R1B,
PPP2CB, TLE5, PSMC4, TCF7L2, PSME2, PSMB5, PSMA3, PSMC2, PPP2R5C, SKP1, PSME4, PSMD5, FRAT1, PSMB2, PSMA6, PSMD11, PSMD14, PSMD2, PPP2R5D, PPP2R5A, TLE3, PSMA7, AMER1, GSK3B, PSMC1,
PSMC3, PSMD1, PSMD8, PSMD10, TLE1, HDAC1, PSMA5

Link: http://www.reactome.org/PathwayBrowser/#/R-HSA-5358747
